GO term: purine ribonucleoside salvage
Species: Schizosaccharomyces pombe
Database: Gene Ontology annotations
Description: Any process which produces a purine nucleoside from derivatives of it, without de novo synthesis.
Identifier: GO:0006166
Parent terms: is a purine-containing compound salvage; is a nucleoside salvage; is a purine ribonucleoside biosynthetic process
Child terms with annotated genes: adenosine salvage (1); inosine salvage (1)
Aspect: biological process
Evidence codes: IBA biological aspect of ancestor; IEA electronic annotation; ISO sequence orthology

Genes annotated directly (4):
- ado1 (adenosine kinase): involved in, IEA
- apt1 (adenine phosphoribosyltransferase): involved in, ISO
- hpt1 (xanthine phosphoribosyltransferase): involved in, ISO
- pgm2 (phosphoglucomutase): involved in, IBA

Further genes annotated to more specific terms (1):
isn1
